Disease: exudative vitreoretinopathy 1
Species: Drosophila melanogaster
Database: Alliance of Genome Resources disease annotations
Description: An exudative vitreoretinopathy that has material basis in heterozygous mutation in the FZD4 gene on chromosome 11q14.2.
Identifier: DOID:0111412
Synonyms: Criswick-Schepens syndrome; EVR1; familial exudative vitreoretinopathy, autosomal dominant; FEVR, autosomal dominant; FZD4-RELATED DISORDERS
Parent terms: is a exudative vitreoretinopathy; is a autosomal dominant disease
Evidence codes: IEA electronic annotation

Associated genes (1):
- fz4 (frizzled 4): implicated via orthology, IEA based on FZD4 (Hsa)
